Organism: Homo sapiens
Source: DisGeNET, all sources
Class: Disease or Syndrome

Score 0.3 or more (1):
LEMD3

Score 0.1 to 0.3 (1):
- HMGA2 (high mobility group AT-hook 2)

Score below 0.1, mostly text-mined (5):
- ELN (elastin)
- EXT1 (exostosin glycosyltransferase 1)
- GZMH (granzyme H)
- GZMB (granzyme B)
- PRDM16 (PR/SET domain 16)

Disease: Osteopoikilosis (disorder)
UMLS: C0029455
